regulation of DNA replication
Escherichia coli K-12, Gene Ontology annotations

Any process that modulates the frequency, rate or extent of DNA replication.

Identifier: GO:0006275
Parent terms: is a regulation of DNA metabolic process
Regulates: regulates DNA replication
Child terms with annotated genes: negative regulation of DNA replication (11); positive regulation of DNA replication (3); regulation of DNA-templated DNA replication (12)
Aspect: biological process
Evidence codes: IEA electronic annotation; IMP mutant phenotype

Genes annotated directly (1):
- dnaA (chromosomal replication initiator protein DnaA): acts upstream of or within, IMP PMID:12068813 | involved in, IEA

Further genes annotated to more specific terms (12):
- sbmC (DNA gyrase inhibitor)
- cspD (DNA replication inhibitor CspD)
- tus (DNA replication terminus site-binding protein)
- holC (DNA polymerase III subunit chi)
- dps (DNA protection during starvation protein)
- hda (inibitor of reinitiation of DNA replication)
- rplB (50S ribosomal subunit protein L2)
- argP (DNA-binding transcriptional dual regulator ArgP)
- dnaN (beta sliding clamp)
- diaA (DnaA initiator-associating protein DiaA)
- seqA (negative modulator of initiation of replication)
- gyrA (DNA gyrase subunit A)
